# MYOD1 (myogenic differentiation 1)

Organism: Homo sapiens
Source: ChEA3, ARCHS4 co-expression library
Content: the 300 genes whose expression follows the factor's most closely across public RNA-seq samples

Co-expressed genes (300):
CDH15, CHRND, ACTC1, MYMK, CHRNG, NES, CHRNA1, STAC3, CYB5R1, TNNT2, MYOG, GPC1, TPM2, CAV3, UTS2R, SGCD, DMPK, KREMEN2, SGCA, RAPSN, PRDX6, FITM1, UNC45B, ASB5, TNNI1,
P2RX6, EMILIN1, PITX3, SHD, RTN2, FBXO10, ANXA6, DUSP13B, P4HA2, MYH8, GYS1, TNNT1, BIN1, CHRNB1, JPH2, HSPB3, SETD7, ITGA7, MYL11, RXRG, KLHL41, PRKAG3, OLFML2B, CACNG1, MYL1,
DAG1, MUSK, SPARC, PRKACA, INPPL1, PDLIM3, IP6K3, HEYL, DES, RBM24, RYR1, SCN4A, HSPB2, MYBPH, ENO3, TNNT3, GLI1, GPR153, ALPK3, FGFR4, DOK7, PBXIP1, MAMDC2, TSPAN9, CORO6,
CLSTN2, ATOH8, ELN, PRDM12, VGLL2, DNASE1L1, SYPL2, ITGA6, MYL4, IGF2R, SMYD1, TP53I3, FNDC5, MYO18B, FLNC, TNNC2, ACTN2, SH3PXD2A, HJV, CSDC2, TUBB6, FBXL22, CACNA1S, SMPX, ADORA1,
SLN, TRIM54, CACNA2D1, TNNI2, JAM3, HSPB7, MYF6, SPEG, TNNC1, NFE2L1, SIX1, SRL, SBDS, STYXL2, KLHL40, KLHL31, ASS1, PALM2AKAP2, SYNPO2L, SERINC2, COX6A2, MSTN, SIRT2, ACTA1, PARVA,
SRPK3, PGAM2, MYPN, PVR, SYNPO2, MYOZ1, MYOT, TMEM38A, MRAS, LAMA2, CKM, TEAD4, CLCN5, MYO18A, SCN5A, TTYH2, MUSTN1, CDH13, CASQ1, APOBEC2, CCDC154, TMOD4, MAST2, SGCB, ADAMTS14,
SMTNL2, ANKRD23, CALHM5, SEMA6C, CACNB1, MYADML2, ZNF106, MYBPC2, TRIM55, SKP2, MYLK2, PYGM, MRC2, DHRS7C, CLIC4, CALML6, SMTNL1, CA3, WNT9A, ASB10, CFL2, FGF6, PRUNE2, P4HB, SBK2,
COL15A1, ATP2A1, PURB, TSPAN33, GAMT, FHL3, COX7A1, FBP2, COL5A2, KLHL38, HRC, LDB3, TCAP, PPP1R14B, MYBPC1, TXLNB, PPM1F, MYH2, SGCG, RPL3L, AMPD1, PPP1R3C, NCKAP5L, PLPP7, PERM1,
TMTC1, IL11, MYOM3, LMOD2, SH3BGR, SLC36A1, RPL7P3, ANKRD2, NEXN, KLHL30, VSTM4, DUSP29, MAP4, SLC16A2, ADSS1, LBX1, LZTS2, MB, SMCO1, APP, PPFIA4, SHISA4, JPH1, RASSF4, AGL,
KCNJ12, TCEA3, ABLIM3, PFKFB1, CACNG6, LRRC14B, NTN5, WNT5B, ACTN3, ITGB1BP2, LRRC39, TTN, SMPD1, ASB2, CASQ2, NEB, OBSCN, ZBTB47, EVC, OLFML2A, MAMSTR, CKMT2, PLPPR2, TBX15, FAM174A,
AKT1, UCP3, DKK3, SMARCD3, KIF1C, NRAP, SYNPO, SUN2, PRRT4, BCRP3, ABCD1P5, DYSF, MYOM1, STK25, MMP11, SLC12A4, ADGRA3, PPP1R3A, ADPRHL1, TEAD1, PXDN, LRRC30, PKM, CSRP3, PFKM,
CALU, SPATS2L, CBX3P9, CDK4, LRRC17, AK1, CLCN1, PRKACG, MYOM2, PGM1, DCAF6, MYOZ3, PGM5, COQ8A, PKDCC, SHMT2, FHL1, CHPF, MYL6B, MXRA7, ADAMTS5, CD151, PLXNA1, USP13, NXPE3
